Acepromazine
Homo sapiens, Harmonizome dataset HMDB Metabolites of Enzymes

A member of the class of phenothiazines that is 10H-phenothiazine substituted by an acetyl group at position 2 and a 3-(dimethylamino)propyl group at position 10. (Chemical Entities of Biological Interest Ontology, CHEBI_44932)

Link: http://www.hmdb.ca/metabolites/HMDB15552
Set type: metabolite
Association: protein-metabolite associations by manual literature curation
Measurement: association by literature curation

Genes (7):
- ADRA1A (adrenoceptor alpha 1A)
- ADRA1B (adrenoceptor alpha 1B)
- DRD1 (dopamine receptor D1)
- DRD2 (dopamine receptor D2)
- HTR1A (5-hydroxytryptamine receptor 1A)
- HTR2A (5-hydroxytryptamine receptor 2A)
- SLC22A1 (solute carrier family 22 member 1)
